# Cappaa

Organism: Caenorhabditis elegans
Source: Alliance of Genome Resources curated wild-type expression

embryonic cell

Genes expressed here (1):
- pal-1 (Homeobox protein pal-1): (Nematoda Life Stage, immunohistochemistry) PMID:11133155

Identifier: WBbt:0006604
Parent terms: is a embryonic cell
